Organism: Caenorhabditis elegans
Source: WormEnrichr library Coexpression Predicted GO Biological Process 2018
Set type: genes predicted for the term from their co-expression with genes already linked to it

Genes (153):
abch-1 acy-1 aex-3 apl-1 aptf-1 arl-3 asd-2 ast-1 atf-2 atgp-1 B0198.3 B0205.4 bbs-1 bbs-2 bbs-8 bre-1 bro-1 bus-17 bus-18 C56G2.4 calf-1 cav-2 ceh-22 ceh-31 ceh-34
ceh-48 ceh-6 ces-1 che-13 che-2 che-3 cka-2 clhm-1 col-76 cpna-5 daf-10 daf-19 dep-1 dlg-1 dma-1 dyf-1 dyf-18 efn-2 egl-30 egl-38 egl-44 egl-46 ehn-3 exc-5 exc-7
F14B4.1 F26E4.3 F41E7.2 F43B10.1 F47G4.4 F48F7.3 fax-1 frm-2 ftt-2 gid-2 hbl-1 his-41 hlb-1 hlh-13 hlh-15 hlh-6 ift-20 ifta-2 ikb-1 inpp-1 jbts-14 jkk-1 jmjd-3.1 K07C11.10 kin-29
klc-2 ldb-1 lgc-20 lgc-27 lgc-28 lim-4 lim-7 lin-11 lpr-1 lpr-6 lrch-1 mab-21 mab-31 mapk-15 marc-4 mdl-1 mig-10 mig-17 mks-3 mksr-1 mksr-2 mls-1 mps-2 nab-1 nmgp-1
nphp-1 nsy-4 osm-12 osm-5 osm-6 pfut-1 plx-2 pmk-3 pros-1 rabr-1 rhgf-2 ric-19 rrc-1 sad-1 sdpn-1 sfrp-1 sgn-1 shn-1 slo-1 snf-1 soc-2 sup-12 sup-37 syd-1 syg-1
sym-2 T09F5.1 tba-6 tbx-2 tmem-218 tmem-231 tnt-3 twk-35 uig-1 unc-115 unc-129 unc-14 unc-3 unc-30 unc-42 unc-43 unc-53 unc-83 unc-86 unc-98 vab-3 vps-25 W06F12.3 W09D10.5 xbx-1
zag-1 ZK1251.3 ZK792.7

Set: regulation of plasma membrane bounded cell projection assembly (GO:0120032)
